# pharyngeal epithelial cell

Organism: Caenorhabditis elegans
Source: Alliance of Genome Resources curated wild-type expression

cell that makes up epithelium in pharynx.

Genes expressed here (25):
- vav-1 (Protein vav;Protein vav-1): (Nematoda Life Stage, in situ reporter) PMID:16213217
- tat-3 (Phospholipid-transporting ATPase): (Nematoda Life Stage, in situ reporter) PMID:18831765
- inx-10 (Innexin;Innexin-10): (Nematoda Life Stage, in situ reporter) PMID:19621339
- F10C2.5 (alpha-1,2-Mannosidase): (Nematoda Life Stage, in situ reporter) PMID:35192599
- asps-1 (TUG ubiquitin-like domain-containing protein): (Nematoda Life Stage, in situ reporter) PMID:21611156
- cyp-33E2 (CYtochrome P450 family): (Nematoda Life Stage, in situ reporter) PMID:21309752
- pha-2 (Homeobox protein HEX homolog pha-2): (Nematoda Life Stage, in situ reporter) PMID:15282157
- xrn-2 (5'-3' exoribonuclease 2 homolog): (Nematoda Life Stage, in situ reporter) PMID:16122351
- peb-1 (FLYWCH-type zinc finger-containing protein peb-1): (Nematoda Life Stage, in situ reporter) PMID:11203704; (Nematoda Life Stage, immunohistochemistry) PMID:11203704
- frm-2 (Moesin/ezrin/radixin homolog 1): (Nematoda Life Stage, in situ reporter) PMID:30683663
- unc-120 (Serum response factor homolog): (Nematoda Life Stage, expression assay) PMID:29314608
- inx-20 (Innexin): (Nematoda Life Stage, in situ reporter) PMID:19621339
- dlg-1 (Disks large homolog 1): (Nematoda Life Stage, in situ reporter) PMID:11694581
- ceh-22 (Homeobox domain-containing protein;Homeobox protein ceh-22): (Nematoda Life Stage, in situ reporter) PMID:11783006
- agr-1 (Agrin): (Nematoda Life Stage, in situ reporter) PMID:17710131
- aak-2 (5'-AMP-activated protein kinase catalytic subunit alpha-2): (Nematoda Life Stage, in situ reporter) PMID:24516399
- marg-1 (pharyngeal MARGginal cell marker): (adult Ce, in situ reporter) PMID:25480452
- inx-7 (Innexin;Innexin-7): (Nematoda Life Stage, in situ reporter) PMID:19621339
- aakg-5 (CBS domain-containing protein): (Nematoda Life Stage, in situ reporter) PMID:24516399
- pha-4 (Defective pharyngeal development protein 4): (Nematoda Life Stage, immunohistochemistry) PMID:9584117
- mlt-10 (Molting protein mlt-10): (Nematoda Life Stage, in situ reporter) PMID:20335506
- inx-3 (Innexin-3): (Nematoda Life Stage, in situ reporter) PMID:19621339
- inx-11 (Innexin;Innexin-11): (Nematoda Life Stage, in situ reporter) PMID:19621339
- inx-6 (Innexin-6): (Nematoda Life Stage, in situ reporter) PMID:19621339
- let-413 (PDZ domain-containing protein;Protein Scribble homolog let-413): (Nematoda Life Stage, immunohistochemistry) PMID:10878806

Further genes annotated to more specific terms (9):
- prdx-2 (Peroxiredoxin prdx-2)
- ceh-2 (Homeobox protein ceh-2)
- smoc-1 (Thyroglobulin type-1 domain-containing protein)
- his-9 (Histone H3)
- pax-1 (Paired box protein 1 homolog)
- ref-1 (Regulator of fusion ref-1)
- ceh-34 (Homeobox protein ceh-34)
- dgn-1 (Dystroglycan 1)
- lev-11 (Levamisole resistant protein 11;Tropomyosin;Tropomyosin isoforms a/b/d/f;Tropomyosin isoforms c/e)

Identifier: WBbt:0005459
Parent terms: is a pharyngeal cell; is a interfacial epithelial cell
Child terms with annotated genes: e3 (4); e2 (6); e1 (4)
